Organism: Rattus norvegicus
Source: Gene Ontology annotations
Aspect: biological process
Evidence codes: IEA electronic annotation; ISO sequence orthology

Genes annotated directly (1):
- Tbx18 (T-box transcription factor 18): involved in, IEA; ISO

GO term: sinoatrial node cell fate commitment
The commitment of cells to sinoatrial (SA) node cell fates and their capacity to differentiate into SA node cells. SA node cells are pacemaker cells that are found in the sinoatrial node.
Identifier: GO:0060930
Synonyms: SA node cell commitment; SAN cell commitment
Parent terms: is a cardiac pacemaker cell fate commitment; part of sinoatrial node cell differentiation
